# salts

Organism: Homo sapiens
Source: Harmonizome dataset GeneRIF Biological Term Annotations
Set type: biological term
Association: gene-biological term associations from literature-supported statements describing functions of genes
Measurement: association by literature curation

Genes (16):
ABCB4, ABCC4, APP, B2M, BAAT, CAMP, FGF19, FGF21, GPBAR1, NR1H4, PNLIP, PTGS2, SLC10A1, SLC10A2, TRPV1, VDR
